Organism: Homo sapiens
Source: ChIP-Atlas target genes
Method: ChIP-seq peaks within 1 kb of the transcription start site, averaged over public experiments; at most 1,000 genes are listed

Genes ranked by mean peak score (18):
RGPD2 RGPD1 MTRNR2L2 MTRNR2L8 MTRNR2L9 MTRNR2L10 MTRNR2L1 NRBP2 FAM86B1 TP53INP1 TP53 PTEN CDH1 CXCL8 MYCN SLC12A2 GPNMB CCND1

Factor: EPCAM (epithelial cell adhesion molecule)
